# mmu-miR-1953

Organism: Mus musculus
Source: DIANA-TarBase v9

Targets supported by HITS-CLIP (9):
Macf1, Plagl2, Rad18, Csnk1g2, Mecr, Bmpr1a, Mtor, Rpa1, Wbp1l
